TBPL1 (Homo sapiens): relations recorded in curated interaction databases

TBPL1 interacts with ABCF3 (IntAct/HPRD) [PMID 16169070]; APP (BioGRID) [PMID 21244100, 21832049]; ATF1 (BioGRID) [PMID 25192599]; DVL3 (IntAct/BioGRID) [PMID 32296183]; ELAVL1 (BioGRID) [PMID 19322201]; FBXO7 (BioGRID) [PMID 27503909]; FTL (BioGRID) [PMID 33961781]; FUS (BioGRID) [PMID 25192599]; GRN (IntAct) [PMID 32814053]; GTF2A1 (IntAct/BioGRID/HPRD) [PMID 10570139, 17353931, 17643375, 24835508, 26186194, 28514442 and 2 more]; GTF2A2 (IntAct/BioGRID/HPRD) [PMID 10570139, 17353931, 17643375, 33961781]; GTF2B (BioGRID/HPRD) [PMID 10220372]; HNF1A (BIND) [PMID 14988562]; HSPA9 (BioGRID) [PMID 17643375]; IRAK4 (IntAct/HPRD) [PMID 16169070]; LSM5 (IntAct/BioGRID) [PMID 32296183]; MYC (BioGRID) [PMID 29467282]; NDUFA6 (IntAct/BioGRID/HPRD) [PMID 16169070]; NF1 (HPRD) [PMID 15767669]; NR2C2 (BioGRID) [PMID 30463901]; NR3C1 (BioGRID) [PMID 31182584]; PLEKHA4 (BioGRID) [PMID 31091453]; PLIN3 (IntAct/HPRD) [PMID 16169070]; PMVK (IntAct/BioGRID) [PMID 17353931]; PRKN (BioGRID) [PMID 35256949].
TBPL1 interacts with PRNP (IntAct/BioGRID) [PMID 18482256]; PTCD3 (IntAct/HPRD) [PMID 16169070]; RAB35 (IntAct/BioGRID/HPRD) [PMID 16169070]; RNF11 (IntAct) [PMID 32814053]; RPL10 (IntAct/BioGRID/HPRD) [PMID 16169070]; RPL35 (IntAct/BioGRID) [PMID 30021884]; SLC35F6 (IntAct/HPRD) [PMID 16169070]; TAF1 (BIND/BioGRID) [PMID 12808131, 17643375]; TAF1L (BioGRID) [PMID 17643375]; TAF4 (BioGRID) [PMID 17643375]; TAF5 (BioGRID) [PMID 17643375]; TAF6 (BioGRID) [PMID 17643375]; TBP (BioGRID) [PMID 17643375]; TBPL2 (BioGRID) [PMID 17643375]; TERF1 (BioGRID) [PMID 20811636]; TERF2 (BioGRID) [PMID 20811636]; TGM1 (BioGRID) [PMID 33961781]; TNNT1 (IntAct/BioGRID) [PMID 25416956]; TP53 (BioGRID) [PMID 28082682]; TRIM28 (BioGRID) [PMID 29955894]; WFS1 (IntAct) [PMID 32814053].
TBPL1 is in a complex with BLM (CORUM) [PMID 12444098].